# Aortic Diseases

Organism: Homo sapiens
Source: DisGeNET, all sources
Class: Disease or Syndrome

Score 0.3 or more (6):
MMP2, CAT, LAMC1, MMP9, SOD1, SOD2

Score 0.1 to 0.3 (2):
AGER VCAM1

Score below 0.1, mostly text-mined (35):
FBN1, MYLK, ACTA2, ELN, LOX, TGFB2, ACTB, SMAD4, MYH11, PRKG1, S100A12, CDKN2B, COL3A1, COL4A5, CFD, FOXE3, TNC, LTBP3, MAT2A, MCAM, TNFRSF11B, REN, SELENOP, SULT1E1, TGFBR1,
TGFBR2, TSC2, HMGA2, AOC3, ATG5, ADAMTS1, PTDSS1, PALMD, ULK4, CDKN2B-AS1

UMLS: C0003493
